ARX (Homo sapiens): relations recorded in MSigDB transcription factor motif sets

ARX has its expression controlled by CDX2; E2F1; ESRRA; FOXF2; HIF1A; HNF1A; JUN; LEF1; MSX1; MYC; NKX2-1; NR3C1; PITX2; RORA; RREB1; STAT3; TFCP2; ZBTB18; ZNF384.